common variable immunodeficiency 1
Rattus norvegicus, Alliance of Genome Resources disease annotations

A common variable immunodeficiency that has material basis in homozygous mutation in the ICOS gene on chromosome 2q33.

Identifier: DOID:0081144
Synonyms: ANTIBODY DEFICIENCY DUE TO ICOS DEFECT; CVID1
Parent terms: is a autosomal recessive disease; is a common variable immunodeficiency
Evidence codes: IEA electronic annotation

Associated genes (1):
- Icos (inducible T-cell co-stimulator): implicated via orthology, IEA based on ICOS (Hsa)
